hypothyroidism
Drosophila melanogaster, Alliance of Genome Resources disease annotations

A thyroid gland disease which involves an underproduction of thyroid hormone.

Identifier: DOID:1459
Synonyms: hypothyroidisms; thyroid deficiency; thyroid insufficiency; Thyroid-Stimulating Hormone Deficiencies; Thyroid Stimulating Hormone Deficiency; TSH Deficiencies
Parent terms: is a syndrome; is a thyroid gland disease
Child terms with annotated genes: congenital hypothyroidism (37); thyroid hormone resistance syndrome (1); Johanson-Blizzard syndrome (1)
Evidence codes: IEA electronic annotation

Associated genes (65):
- Appl (beta amyloid protein precursor-like): marker via orthology, IEA based on App (Rno)
- Cyp4p1 (Cytochrome P450 4p1): marker via orthology, IEA based on Cyp19a1 (Rno)
- Sod2 (Superoxide dismutase 2 (Mn)): marker via orthology, IEA based on Sod2 (Rno)
- Glut1 (Glucose transporter 1): marker via orthology, IEA based on Slc2a1 (Rno)
- Ptx1 (Ptx1): marker via orthology, IEA based on Pitx2 (Rno)
- qua (quail): marker via orthology, IEA based on Gsn (Rno)
- Cyp312a1 (Cytochrome P450 312a1): marker via orthology, IEA based on Cyp19a1 (Rno)
- AnxB11 (Annexin B11): marker via orthology, IEA based on Anxa5 (Rno)
- Spn85F (Serpin 85F): marker via orthology, IEA based on Serpina7 (Rno)
- Pal2 (Peptidyl-alpha-hydroxyglycine-alpha-amidating lyase 2): marker via orthology, IEA based on Pam (Rno)
- Gprk1 (G protein-coupled receptor kinase 1): marker via orthology, IEA based on Grk3 (Rno)
- Cyp4d2 (Cytochrome P450 4d2): marker via orthology, IEA based on Cyp19a1 (Rno)
- Cyp4d1 (Cytochrome P450 4d1): marker via orthology, IEA based on Cyp19a1 (Rno)
- CG7766 (uncharacterized protein): implicated via orthology, IEA based on Phka1 (Rno)
- CG43366 (uncharacterized protein): marker via orthology, IEA based on Serpina7 (Rno)
- Pbgs (Porphobilinogen synthase): marker via orthology, IEA based on Alad (Rno)
- Cyp4ad1 (Cytochrome P450 4ad1): marker via orthology, IEA based on Cyp19a1 (Rno)
- AnxB9 (Annexin B9): marker via orthology, IEA based on Anxa5 (Rno)
- SERCA (Sarco/endoplasmic reticulum Ca(2+)-ATPase): marker via orthology, IEA based on Atp2a2 (Rno)
- Fas2 (Fasciclin 2): marker via orthology, IEA based on Ncam1 (Rno)
- kdn (knockdown): implicated via orthology, IEA based on Cs (Rno)
- Mhc (Myosin heavy chain): marker via orthology, IEA based on Myh6 (Rno), Myh7 (Rno)
- Tom70 (Translocase of outer membrane 70): marker via orthology, IEA based on Tomm70 (Rno)
- myo (myoglianin): marker via orthology, IEA based on Mstn (Rno)
- trr (trithorax-related): implicated via orthology, IEA based on KMT2D (Hsa)
- Eip75B (Ecdysone-induced protein 75B): marker via orthology, IEA based on Nr1d1 (Rno)
- tau (tau): marker via orthology, IEA based on Mapt (Rno)
- AnxB10 (Annexin B10): marker via orthology, IEA based on Anxa5 (Rno)
- CG7560 (uncharacterized protein): marker via orthology, IEA based on Mthfr (Rno)
- Octbeta2R (Octopamine beta2 receptor): marker via orthology, IEA based on Adrb2 (Rno)
- Duox (Dual oxidase): implicated via orthology, IEA based on duox (Dre)
- Pal1 (Peptidyl-alpha-hydroxyglycine-alpha-amidating lyase 1): marker via orthology, IEA based on Pam (Rno)
- PCNA (Proliferating cell nuclear antigen): marker via orthology, IEA based on Pcna (Rno)
- Nos (Nitric oxide synthase): marker via orthology, IEA based on Nos2 (Rno), Nos3 (Rno)
- Nrg (Neuroglian): marker via orthology, IEA based on L1cam (Rno)
- CG34448 (uncharacterized protein): implicated via orthology, IEA based on Lipc (Rno)
- mfr (misfire): marker via orthology, IEA based on Otof (Rno)
- Plod (procollagen lysyl hydroxylase): marker via orthology, IEA based on Plod1 (Rno), Plod2 (Rno), Plod3 (Rno)
- hh (hedgehog): marker via orthology, IEA based on Shh (Rno)
- knk (knickkopf): marker via orthology, IEA based on THBD (Hsa)
- CG7882 (uncharacterized protein): marker via orthology, IEA based on Slc2a1 (Rno)
- Octbeta3R (Octopamine beta3 receptor): marker via orthology, IEA based on Adrb2 (Rno)
- ATPsynO (ATP synthase, oligomycin sensitivity conferring protein): marker via orthology, IEA based on Atp5po (Rno)
- Gel (Gelsolin): marker via orthology, IEA based on Gsn (Rno)
- tai (taiman): marker via orthology, IEA based on Ncoa1 (Rno)
- PCNA2 (Proliferating cell nuclear antigen 2): marker via orthology, IEA based on Pcna (Rno)
- glob1 (globin 1): marker via orthology, IEA based on Mb (Rno)
- CG34355 (uncharacterized protein): marker via orthology, IEA based on THBD (Hsa)
- Cdk5alpha (Cdk5 activator-like protein): marker via orthology, IEA based on Cdk5r1 (Rno)
- dob (doppelganger von brummer): marker via orthology, IEA based on Pnpla3 (Rno)
- Sod3 (Superoxide dismutase 3): implicated via orthology, IEA based on Sod1 (Rno)
- Cyp4g1 (Cytochrome P450 4g1): marker via orthology, IEA based on Cyp19a1 (Rno)
- CatB (Catalase B): marker via orthology, IEA based on Cat (Rno)
- Sod1 (Superoxide dismutase 1): implicated via orthology, IEA based on Sod1 (Rno)
- fne (found in neurons): marker via orthology, IEA based on Elavl4 (Rno)
- mt:ND3 (mitochondrial NADH-ubiquinone oxidoreductase chain 3): marker via orthology, IEA based on Mt-nd3 (Rno)
- CG7724 (uncharacterized protein): marker via orthology, IEA based on Hsd3b1 (Rno)
- FoxP (Forkhead box P): marker via orthology, IEA based on Foxp3 (Rno)
- bmm (brummer): marker via orthology, IEA based on Pnpla3 (Rno)
- sut2 (sugar transporter 2): marker via orthology, IEA based on Slc2a1 (Rno)
- futsch (futsch): marker via orthology, IEA based on Map1a (Rno), Map1b (Rno)
- CRMP (Collapsin Response Mediator Protein): marker via orthology, IEA based on Dpysl2 (Rno)
- CG14740 (uncharacterized protein): implicated via orthology, IEA based on Cs (Rno)
- Prestin (prestin): marker via orthology, IEA based on Slc26a5 (Rno)
- Cat (Catalase): marker via orthology, IEA based on Cat (Rno)

Further genes annotated to more specific terms (36):
- Actbeta (Activin-beta)
- Arpc5 (Actin-related protein 2/3 complex, subunit 5)
- ATPsynD (ATP synthase, subunit D)
- bumpel (brother of rumpel)
- cd (cardinal)
- CG2187 (uncharacterized protein)
- CG31262 (uncharacterized protein)
- CG31668 (uncharacterized protein)
- CG32669 (uncharacterized protein)
- CG33124 (uncharacterized protein)
- CG5687 (uncharacterized protein)
- CG7140 (uncharacterized protein)
- chico (chico)
- daw (dawdle)
- E(z) (Enhancer of zeste)
- ebi (ebi)
- enok (enoki mushroom)
- ETHR (ETHR)
- Iyd (Iodotyrosine deiodinase)
- kay (kayak)
- kumpel (kin of rumpel)
- Lgr1 (Leucine-rich repeat-containing G protein-coupled receptor 1)
- lmd (lame duck)
- mol (moladietz)
- rumpel (rumpel)
- run (runt)
- RunxA (Runt related A)
- RunxB (Runt related B)
- salt (salty dog)
- SLC5A11 (Sodium/solute co-transporter-like 5A11)
- Smvt (Sodium-dependent multivitamin transporter)
- sr (stripe)
- srl (spargel)
- sv (shaven)
- Ubr1 (Ubr1 ubiquitin ligase)
- Zw (Zwischenferment)
